Organism: Homo sapiens
Source: miEAA, NPInter mature

microRNAs (20):
- hsa-miR-129-5p
- hsa-miR-200b-5p
- hsa-miR-200c-3p
- hsa-miR-204-3p
- hsa-miR-211-3p
- hsa-miR-216a-3p
- hsa-miR-217-5p
- hsa-miR-224-5p
- hsa-miR-28-3p
- hsa-miR-302d-3p
- hsa-miR-361-3p
- hsa-miR-372-3p
- hsa-miR-376c-3p
- hsa-miR-379-3p
- hsa-miR-429
- hsa-miR-433-3p
- hsa-miR-520e-3p
- hsa-miR-668-3p
- hsa-miR-6866-3p
- hsa-miR-708-3p

microRNA set: ANKRD36BP1
